GOBP_CELL_SUBSTRATE_JUNCTION_DISASSEMBLY
Homo sapiens, MSigDB 2026.2.Hs, GO biological process

cell-substrate junction disassembly

Exact source: GO:0120180

Members (12):
- ARF6 (ARF GTPase 6)
- CUL5 (cullin 5)
- DUSP3 (dual specificity phosphatase 3)
- IQSEC1 (IQ motif and Sec7 domain ArfGEF 1)
- MAP4K4 (mitogen-activated protein kinase kinase kinase kinase 4)
- MAPRE2 (microtubule associated protein RP/EB family member 2)
- PAK4 (p21 (RAC1) activated kinase 4)
- PIK3R1 (phosphoinositide-3-kinase regulatory subunit 1)
- PRICKLE1 (prickle planar cell polarity protein 1)
- RAB40A (RAB40A, member RAS oncogene family)
- RHOU (ras homolog family member U)
- RNF7 (ring finger protein 7)
